Organism: Mus musculus
Source: miEAA, miRTarBase mature

microRNAs (13):
mmu-let-7b-5p mmu-miR-149-5p mmu-miR-19b-3p mmu-miR-329-3p mmu-miR-362-3p mmu-miR-466f-3p mmu-miR-466h-5p mmu-miR-466i-3p mmu-miR-466j mmu-miR-466m-3p mmu-miR-466m-5p mmu-miR-466o-3p mmu-miR-669m-5p

microRNA set: Slc6a8
